Organism: Homo sapiens
Source: Alliance of Genome Resources disease annotations
Evidence codes: IAGP association of genotype and phenotype

Associated genes (1):
- HK1 (hexokinase 1): implicated, IAGP

Disease: congenital nonspherocytic hemolytic anemia 5
A congenital nonspherocytic hemolytic anemia that has material basis in homozygous or compound heterozygous mutation in the HK1 gene, which encodes a form of hexokinase, on chromosome 10q22.
Identifier: DOID:0051006
Synonyms: CNSHA5; HEMOLYTIC ANEMIA DUE TO HEXOKINASE DEFICIENCY; Hexokinase Deficiency Hemolytic Anemia; Nonspherocytic Hemolytic Anemia, due to Hexokinase Deficiency
Parent terms: is a autosomal recessive disease; is a congenital nonspherocytic hemolytic anemia; is a inherited metabolic disorder
